Hypoxia response via HIF activation
Homo sapiens, PANTHER Pathway, Enrichment Map gene sets

Identifier: P00030

Genes (14):
- TXN2 (thioredoxin 2)
- AKT3 (AKT serine/threonine kinase 3)
- MTOR (mechanistic target of rapamycin kinase)
- HIF1A (hypoxia inducible factor 1 subunit alpha)
- VHL (von Hippel-Lindau tumor suppressor)
- EGLN3 (egl-9 family hypoxia inducible factor 3)
- EGLN2 (egl-9 family hypoxia inducible factor 2)
- TXN (thioredoxin)
- AKT1 (AKT serine/threonine kinase 1)
- ARNT (aryl hydrocarbon receptor nuclear translocator)
- CREBBP (CREB binding lysine acetyltransferase)
- RORC (RAR related orphan receptor C)
- EGLN1 (egl-9 family hypoxia inducible factor 1)
- AKT2 (AKT serine/threonine kinase 2)
